Transcription factor: CCDC169-SOHLH2 (CCDC169-SOHLH2 readthrough)
Species: Homo sapiens
Database: ChEA3 tissue library, all tissues
Content: genes co-expressed with the factor in samples of this tissue

Co-expressed genes (300):
CATSPER4, DNAJB8, OPN4, TCP11, ACSBG2, CRISP2, PRM2, C3orf22, LRTM3, SMCP, FSCB, PGK2, TEX44, TPD52L3, ODF1, SPPL2C, HOMER2P2, SPATA31A5, TBATA, MS4A14, BPIFA3, SOFU1, TPPP2, SPATA3, RP11-566K19.5,
KIF2B, SPATA31A1, HSFY1P1, LRRC37A6P, PRM1, RP11-249L12.1, RP11-613H2.1, GOLGA8K, DUSP21, RP11-98J23.1, AKAP4, SPEM2, C21orf140, AC130709.1, PHF7, GTSF1L, SPATA31C1, SPATA31D5P, CABS1, TEX55, TBC1D28, RP11-384K6.6, OR11K1P, C10orf62, SPATA31C2,
ACTL7B, TSSK6, SPATA31E1, TRIM42, BOD1L2, DRICH1, DSPP, CALR3, UBL4B, LELP1, GARIN1B, RP11-266L9.3, CAPZA3, HMGB4, TBC1D3F, GOLGA6L7, UBQLN3, RNF151, TXNDC2, RP11-404K5.2, TMCO5B, TMEM191A, CCDC188, GOLGA6L2, ACTL7A,
TSSK2, RGS22, SPZ1, U51561.1, CTA-246H3.8, SPATA31F1, RP11-1379J22.7, H1-7, LRRC74A, RP11-457D20.2, RNF148, TSKS, PRR30, RNF133, CCDC54, GTF2IP20, OR2H1, RP11-578F21.4, NSUN4, IRGC, GARIN5B, GARIN3, TTLL8, AC026954.6, C20orf173,
TNP1, SRRM5, ZDHHC19, GOLGA6D, SPATA31D1, PRNT, SOX30, RP11-24M17.5, CTC-441N14.4, CIMAP1D, PPP1R2C, ACTRT2, FNDC8, GARIN6, SMKR1, RP11-798K23.3, RP11-114H24.2, RP11-527L4.9, SPACA4, RP11-360D2.1, SPATA31A3, GTF2IP12, UBE2U, TMCO2, ADAM6,
TRAJ16, RP11-526D8.7, RP13-254B10.1, GOLGA6L22, RTP5, FAM187B, RP11-486O13.5, OR7E104P, C2orf78, GOLGA6L17P, ACKR5, TMEM191C, TMEM31, UBQLNL, MROH5, FAAHP1, SPATC1, MSX2P1, GOLGA6L10, EIF4BP8, CCDC185, HSFY2, TRMT5, TEX38, OR7E156P,
FAM153A, TEX56P, RAD21L1, SPATA31F2P, RP11-848G14.5, VCY, VCY1B, DNAJB7, NEFHP1, SPEM1, RP11-104H15.12, PRM3, C16orf78, C20orf141, GOLGA6B, FAM209A, HOMER2P1, IQCF4P, TBC1D3B, EVX1, SLC6A10P, PRSS37, CTAGE1, AXDND1, DUX4L28,
GOLGA2P6, PCSK4, C10orf120, CFAP144P1, RP11-483E23.2, RP11-100G15.12, GOLGA8F, AKNAD1, SPATA31A6, GOLGA8O, CCDC196, RP4-816N1.8, RNASEH1P2, CPAP, TEKT5, MEIOC, OR5E1P, ZNRF4, CCDC136, DNAJC4, RP11-244K5.6, RP11-727F15.14, NPIPB6, TSSK3, RP11-1023L17.2,
GOLGA6L5P, SUMO1P1, USP17L22, ETNK2, AF131216.1, LRRC37A3, TBC1D3P1, RP11-505K9.4, GARIN2, GOLGA6L6, MYH7B, TSPAN16, CTB-134H23.2, TMEM191B, SPANXN5, SPANXN1, LMNTD2, RP11-91K8.4, TRBJ1-2, VN1R2, NPIPB4, RP11-147L13.7, RGPD3, TBC1D26, LRRC37A13P,
OR7E101P, ATXN3L, C22orf31, LRRC37A12P, TBC1D3P2, RP11-162O14.1, RP11-162O14.2, FAM209B, RP11-402G3.5, TRAV26-1, ELOA2, GOLGA8T, RPLP0P7, RP11-974F13.5, ANKRD30BP3, PRSS54, SPATA31D3, FUNDC2P2, ZIM2, SEPTIN4, GIGYF2, EQTN, ISG20L2, DBIL5P, AKAP1,
RP11-261C10.7, TBC1D3G, FAM186A, C11orf42, NT5DC4, NPIPB7, CYLC2, MRPL2P1, TBC1D29P, TRIM17, OLFM5P, RP11-504G3.4, CDK11A, GOLGA6A, RP11-1109M24.13, CLPB, FAM238B, HSFY1, EVX2, RNASE11, OXCT2, MROH2B, COX8C, SPATA32, STPG3,
RLN2, CH507-42P11.2, SPMAP2, MS4A6E, ERICH2, HSPA1L, CBY2, PPM1J, RP11-726G1.1, H1-9P, RIMBP3, RP11-15B24.3, SPATA12, GOLGA2P9, KRT33A, MARCHF10, FAM153B, USP6, LRRC37A11P, GZMOP, ALMS1, GARIN4, GARIN1A, GOLGA6L3P, MEX3D
